congenital disorder of glycosylation type IIh
Xenopus laevis, Alliance of Genome Resources disease annotations

A congenital disorder of glycosylation type II that has material basis in a mutation of the COG8 gene on chromosome 16q22.1.

Identifier: DOID:0070260
Synonyms: carbohydrate deficient glycoprotein syndrome type IIh; CDG2H; CDG IIh; CDGIIH; CDG IIIH; COG8-CDG
Parent terms: is a congenital disorder of glycosylation type II; is a autosomal recessive disease
Evidence codes: IEA electronic annotation

Associated genes (1):
- cog8.L (component of oligomeric golgi complex 8 L homeolog): implicated via orthology, IEA based on COG8 (Hsa)
